Organism: Mus musculus
Source: Enrichr library Allen Brain Atlas
Set type: genes expressed above or below the brain average in a brain structure
Resource: http://www.brain-map.org/

Up-regulated or higher (301):
Abca4, Ace, ACSM2A, Adam21, Adamtsl5, Adgra2, Adgre5, Adgrf2, Adgrf3, Adgrg3, Adgrg4, Adora2b, Agbl3, Ank1, Ankar, Ankrd60, Anxa10, Anxa9, Aqp5, Arhgef12, Arhgef19, Asb2, Atad2b, Atm, Bcam,
Blvrb, C10ORF76, C11ORF63, C12ORF71, C1ORF115, C1rl, C2ORF40, C2ORF50, C8b, C8ORF82, Ca7, Cab39l, Card9, Casq1, Cass4, Ccdc117, Ccdc54, Ccdc63, Ccdc85a, Ccl20, Ccr2, Ccr5, Cd22, Cd74, Cdc37,
Cdh17, Cdh3, Cenph, Cep70, Cfap65, Cfb, Chrna9, Chst14, Ckap2, Cldn1, Cldn18, Cldn2, Clec1b, Clec4n, Col4a4, Col9a3, Creb5, Cryba2, CST9L, Ctnna1, Cwc22, Cxcr5, CYP2F1, Cysltr1, Cyyr1,
DAZ2, Dctd, Dipk1c, Dmrt3, Dnajc1, Dnajc19, Dqx1, Drd5, Dsg1a, Eef1akmt2, Eif2a, Elf2, Emx2, Eng, Enpp2, Ephx1, Epm2a, Epn3, Ercc6l, Esm1, Etfrf1, Etv2, Evx2, Ezr, Fads3,
Fam180a, Fam184a, Fam234a, Fank1, Fbxl21, Fbxw10, Fgf2, Fkbp7, Fmn1, Fmo4, Folr1, Foxd1, Frmpd1, Fzd4, Fzd5, Gen1, Gldn, Glud1, Gnat3, Gng13, Gosr1, Gpr119, Gpr150, Gpr174, Gprc5c,
Grb7, Gsx1, Guca2a, Gzma, Hand1, Hic1, Hnf1a, Hoxa9, Hoxd8, Hpdl, Hsf2, Id1, Igfbp2, Il6, Inhbb, Ino80c, Ints5, Irf1, Itgb8, Itih2, Kank2, Kcnj13, Kcnq4, Krt23, Laptm4a,
Lca5l, Lcorl, Ldaf1, Lgals3, Lif, Lilrb4a, Tgs1, Lmx1b, LOC81691, Lpp, Lpxn, Lrat, Lsamp, Lypd3, Mad2l2, Mafb, Mageb1, Mapk1ip1l, Mavs, Mcrs1, Mex3a, Mmut, Morc1, Mr1, Mrpl1,
Ms4a3, Mthfd1l, Myo7a, Nbr1, Ncr1, Ndp, Ndst2, Nell1, Nemp1, Ngfr, Nkain4, Nol10, Notch2, Nrm, Ntrk1, Nudt21, Nudt7, Nup210, Ooep, OR11L1, Or51b6, Or51s1, Or52b4, Or52d1, Or6a2,
Or6k2, Otx2, Pag1, Parn, Parp4, Pbxip1, Pcolce, Pdlim4, Pgpep1, Phox2b, Pigv, Pik3cg, Pitx3, Pkn2, Plac8l1, Pold4, Pomc, Pou2f3, Ppfibp2, Prap1, Prkd3, Ptger4, Pth1r, Pygm, Rbm38,
Rbp1, Rem1, Rhog, Rinl, Rpusd4, Rtel1, Rtl4, S1pr2, S1pr3, Sds, Scamp4, Serpinh1, Slc22a4, Slc24a5, Slc25a31, Slc25a41, Slc2a10, Slc2a5, Nat2, Slc46a1, Smc1b, Snx5, Sostdc1, Srebf1, Sspo,
St7, Stard13, Steap4, Stil, Stk17b, Stk24, Ston1, Stx17, Suv39h2, Svep1, Syce3, Synrg, Syvn1, Taf4b, Taf5, Tax1bp3, Tdrd9, Tead1, Tek, Tfap4, Timd4, Timp3, Tlx1, Tmem232, Tmem245,
Tmem98, Tor3a, TP53BP2, Trim3, Trpv4, Tssk3, TTC30A, Ube2d2a, Ube2t, Ube3b, Ubqlnl, Ubxn10, Unc13d, Unc5cl, Vcam1, Vwc2, Wdr55, Wdr86, Wdsub1, Wfdc2, Wls, Zfp488, Zhx3, ZNF175, ZNF267,
Zswim7

Down-regulated or lower (300):
Aatf, Abi1, Actr8, Adcyap1r1, Adgra1, Aff4, Agl, Agpat1, Hap1, Arl16, Arnt2, Arvcf, Astn1, Atg9b, Atp13a2, Atp2b4, Atp8a1, B3GNT1, B4galnt2, Bank1, Bbs4, Bcorl1, Bhlhb9, Bmper, Brd1,
Brd3, Brd9, Bsdc1, C12ORF45, C12ORF50, C19ORF53, C19ORF66, C2ORF44, Cabp4, Cacna1e, Cacng4, Cd2ap, Cd80, Cdh10, Cdh13, Cdk4, Cfp, Cga, Chd5, Chfr, Cidea, Clcn1, Cnnm1, Cntn6, Commd10,
Coq10b, Cpne1, Cpne6, Creg2, Creld2, Crppa, Csmd3, Cspg5, Cstf2t, Ctdspl2, Ctns, Dbndd2, Dcaf7, Dclre1b, Dcp1b, Denr, Dera, Dguok, Dlk2, Dnaaf5, Donson, Dyrk1b, E2f3, Eif3e, Emd,
Esr1, Exosc10, Fam50a, Fam53c, Farsb, Fbxl12, Fbxl2, Fbxo10, Fbxo25, Fbxw11, Fga, Fis1, Flna, Fubp3, Fut7, Fxyd6, Gabrq, Galnt13, Gap43, Garnl3, Gdf3, Gjb3, Gnao1, Gng4, Gnl2,
Golga5, Gpr107, Gpr4, Gps1, Grb2, Grid1, Grin3a, Haus6, Hcn3, Hdgfl3, Helt, Herc1, Hnrnpab, Hpcal4, Ica1l, Ift172, Intu, Jpt1, Kcnn3, Klhl14, Kntc1, L1cam, L3mbtl1, Lhfpl4, Limch1,
Lmod3, LOC728392, Lrp1b, Lrr1, Lrrc63, Ly6h, Lyrm4, Mapk11, Mboat7, Mcph1, Mecp2, Med11, Med12l, Mid2, Mlc1, Morn4, Mrpl50, Mrps15, Mrps5, Mtmr4, Mttp, Myef2, Myo3a, Ncaph2, Drg1,
Nfatc2, Nfrkb, Nlgn1, Nop58, Npas1, Nt5c, Nub1, Nxph1, Ogfod1, Olfm2, Omp, Or1q1, P4htm, Pam, Pcdh10, Pcdh19, Pcnp, Pex6, Pgam5, Phka1, Phlpp2, Pigw, Pik3ip1, Pilra, Pitx1,
Pja2, Pkd1l1, Plp2, Pnck, Ppp1cb, Ppp2r1a, Prop1, Prrc2b, Psd, Ptbp2, Ptdss2, Ptgs2, Ptov1, Ptp4a1, Ptprg, Pym1, Rab3gap1, Rab40b, Rab44, Ralbp1, Rarg, Rasgef1a, Rasgrf2, Rbm12, Reg3g,
Rerg, Rgs8, Rgs9, Riox2, Rnf112, Rnf208, Rnf8, Rph3a, Rpl21, Rpl37a, Rpl5, Rprd1b, Rps6ka4, Rtkn2, Sack1f, Scn2b, Sdf4, Sema4f, Serbp1, Sestd1, Set, Sez6l, Sgsm2, Sh3glb2, Shc3,
Shisa9, Sigirr, Sim2, Sirt1, Slc1a4, Slc24a3, Slc7a4, Slf2, Smarca1, Snapc2, Spaca7, Spats2l, Spock3, Sppl3, Spred3, Sprn, Add1, Srsf3, St6galnac5, Stard4, Stoml2, Strn, Strn4, Stt3b, Susd2,
Syt1, Tafa5, Tent5a, Tfap2c, Tfe3, Timcc, Tll2, Tmeff2, Tmem201, Tmem238, Tmem79, Tmod3, Tnnt3, Trerf1, Trp53bp1, Tspan7, Ttc7, Ttyh3, Twist2, Txndc17, Tyw3, Ube2q2, Uchl3, Ucn3, Usp21,
Usp27x, Usp29, Usp34, Vapa, Vezf1, Vstm2b, Wac, Wrnip1, Xirp2, Xkr9, Xpnpep1, Ylpm1, Zcchc12, Zcchc18, Zfp1, Zfp628, Zfp661, Zfp74, Zfp879, Zfr, Zfr2, Zfyve16, Zmym2, Zmym6, ZNF483

Gene set: Granular lamina of the cochlear nuclei
